Monotonic speech
Homo sapiens, Human Phenotype Ontology gene annotations

A speech pattern characterized by a persistently abnormal lack of tone in the voice. Monotonic speech is typically ongoing, lasting throughout the day, but may have a diurnal variation in the pattern, i.e. slower at specific times of the day.

Identifier: HP:0031435
Synonyms: Flat speech
Parent terms: is a Abnormal Intonation

Genes with this phenotype in their diseases (9):
- EIF4G1 (eukaryotic translation initiation factor 4 gamma 1): Hereditary late-onset Parkinson disease (ORPHA:411602, occasional)
- GIGYF2 (GRB10 interacting GYF protein 2): Hereditary late-onset Parkinson disease (ORPHA:411602, occasional)
- GBA1 (glucosylceramidase beta 1): Hereditary late-onset Parkinson disease (ORPHA:411602, occasional)
- FBXO7 (F-box protein 7): Parkinsonian-pyramidal syndrome (ORPHA:171695, frequent); parkinsonian-pyramidal syndrome (OMIM:260300, 2/9)
- SNCA (synuclein alpha): Hereditary late-onset Parkinson disease (ORPHA:411602, occasional); Parkinsonian-pyramidal syndrome (ORPHA:171695, frequent)
- LRRK2 (leucine rich repeat kinase 2): Hereditary late-onset Parkinson disease (ORPHA:411602, occasional)
- VPS35 (VPS35 retromer complex component): Hereditary late-onset Parkinson disease (ORPHA:411602, occasional)
- DNAJC13 (DnaJ heat shock protein family (Hsp40) member C13): Hereditary late-onset Parkinson disease (ORPHA:411602, occasional)
- CWF19L1 (CWF19 like cell cycle control factor 1): Autosomal recessive cerebellar ataxia due to CWF19L1 deficiency (ORPHA:453521, frequent)
